actin filament bundle
Homo sapiens, Harmonizome dataset COMPARTMENTS Text-mining Protein Localization Evidence Scores

An assembly of actin filaments that are on the same axis but may be oriented with the same or opposite polarities and may be packed with different levels of tightness. (Gene Ontology, GO_0032432)

Set type: cellular component
Association: protein-cellular component associations from automated text-mining of biomedical literature
Measurement: association by text-mining

Genes (425):
VCL, FN1, PXN, CDC42, RAC3, RAC1, AKT1, ARHGAP35, SRC, FMN1, TPM1, CDH5, MYLK, ZYX, ROCK1, PALLD, SRF, FHOD1, SAR1A, RAP2B, ARF3, RAB1B, MCF2, RHOB, FSCN1,
VASP, TGFB1, PFN1, CALD1, PPP1R12A, SLC25A16, SDC4, SEBOX, PAK1, PFN4, PFN2, PTK2, MYLK3, RND3, ACTG1, ROCK1P1, GSN, CDH1, RTKN, MSN, TJP1, CTTN, ROCK2, CRK, PLEK,
ARHGAP1, EZR, PKN1, FSCN2, FSCN3, MPRIP, RDX, ARHGAP18, MYL12A, STARD13, ITGB1, ARHGEF1, MBTPS1, RAC2, OCLN, ACTN4, ARHGDIA, PTPN11, CCN2, ACTB, HRAS, ACTN1, ILK, ZHX2, MYO5A,
LIMK2, MYL2, CALM2, CALM3, CALM1, RND2, CD44, CDH2, MMP2, PLS1, JUN, ITGB8, ALB, TPM3, SORBS2, MYOC, MAPK14, TNS1, DNM2, TNC, ARHGEF5, ITGB6, VAV2, DLC1, SMAD2,
LIMK1, ITGA5, VEGFA, ITGB4, MRTFA, ITGB7, TMSB10, ARHGEF18, BCAR1, F2R, DAAM1, TRIP6, TAGLN, RASA1, SYNPO, EGFR, GRP, MICALL2, RND1, ARHGEF25, DIAPH3, MYH11, PAK4, ITGB3, MAPK11,
NOS3, CTNND1, AKAP13, KNG1, TPM2, FGF2, ITGB2, FLNB, MAPKAPK2, ARHGEF12, MAPK8, MMP9, ICAM1, TESK1, MARCKS, ARHGAP31, DAPK3, TTN, GNAQ, FLNA, TIAM1, NPHS1, S100A13, CAV1, S1PR2,
MYOCD, PTPN12, SEPTIN5, GMIP, ARHGEF2, ARHGAP28, PSMC6, SDC2, PTPRD, EDN1, ABL2, SMTN, RHPN1, DOCK1, RHPN2, ARHGAP29, MYH9, PCDHB3, KANK4, ITGAV, TNF, NCK2, TMOD4, NEXN, RAI14,
PRRX2, CCND1, PDGFB, TMSB15A, ARF6, CDC42EP5, KANK3, EPS8, CLMP, LIMA1, FYN, IGF1, LPP, RHOU, ARHGAP17, MARK2, TMIGD2, GAS2L2, ARAP3, ARHGAP24, FGF1, HGF, FXYD5, VAV1, SOX9,
ARHGDIG, ARHGAP30, CDKN1A, GIT2, SEPTIN9, CFL1, CRIP2, TMSB4X, CBL, PTPN3, ALPG, ALPL, ALPP, GPR52, MYL9, VCAM1, INS, MYOM2, PLG, CDH11, ARHGAP9, ARHGAP11A, PRICKLE4, MMP14, MAPK3,
NUDT16L1, ARAP2, TGFB2, CHCHD2, CDKN2A, PCDHA1, ARHGEF17, PPP1R14A, RACK1, FOS, MAP2K1, TESK2, FRMD4A, SMAD3, SMURF1, CRIP1, FBLN7, SLC16A11, LPAR4, TES, ADGRF5, PPM1E, SACS, MMP1, TRPC1,
ADAMTS8, PLAU, ABLIM2, CTTNBP2NL, CNN3, GSTM3, S100A4, SYNE2, ACTN2, THBS1, ARHGAP6, GRK1, KISS1R, SIRPA, S100A2, DVL2, SORBS1, STK25, ARHGEF10L, COL18A1, EDA, SHROOM2, TRIP10, CLDN5, SEPTIN11,
SELE, MIR145, ADAM12, DES, GAS2, PARP1, PI15, ESAM, GAS2L1, PF4, CNN1, GRB2, ACTC1, PTGS2, GIT1, RHOQ, KANK1, KRAS, PLD2, ABI3BP, ACAN, ITGA2, ZMYND8, AKAP12, PDCL3,
TYRO3, CDC42EP2, NEB, GPR4, RHOD, FNDC3B, FERMT2, CASP3, GJA1, DIRAS3, PTPRN2, FAM131C, CTNNB1, TUBA1A, CXCL12, RRAD, PLXNB1, RHOA, GFAP, FGD5, GSTA3, GSTA4, GSTA2, GSTA1, CORO2A,
RALA, WASL, EPB41, ARPC3, PLCG1, PLD1, FHOD3, S1PR1, SEPTIN2, ARHGEF7, CDC42BPA, HECTD1, RPS6KB1, KANK2, TNXA, TNXB, NAA25, BEND3, NOX4, MET, LPAR1, KDR, SPRY1, MYO7B, ITGB5,
VILL, WNT5A, CLDN7, TGFB3, ARHGAP15, PKN3, C2CD4A, UTRN, ROR1, EDNRB, RAB13, EFNA1, OPHN1, GPR45, DIXDC1, CNR1, NRAS, S100A6, C2CD4B, STAT3, MTOR, TFG, DECR1, SFTPA1, UBXN11,
ARL4A, MYO3A, EDNRA, WASF3, PARVB, ACTR3, MYO1A, EXOC1, COL1A1, MYPN, ARHGEF10, MAPK1, PAPLN, KISS1, EXOC3, DNASE1, SYNE1, PTCH1, RIPK4, TIMP2, DVL1, BMX, CDK4, ZFP36L2, POMC,
AMOT, CRNN, SOCS4, CLDN1, APBB1IP, INPP5K, THY1, LGALS8, RAB10, ZEB1, SNAI1, RAPGEF3, WNT3A, PTGER1, OLFM1, NCKIPSD, SPP1, MCF2L, FBXL19, CCL2, RHOBTB1, ASAP3, GAS2L3, MICAL3, HMCN1
